Antilope cervicapra: curated Gene Ontology annotations
Source: UniProt-GOA
Evidence codes: ISS sequence or structural similarity

Golgi apparatus (cellular component, GO:0005794)
- PRNP (Major prion protein): located in, ISS

membrane raft (cellular component, GO:0045121)
- PRNP: colocalizes with, ISS

mitochondrial inner membrane (cellular component, GO:0005743)
- MT-CYB (Cytochrome b): located in, ISS
- MT-CO3 (Cytochrome c oxidase subunit 3): located in, ISS

plasma membrane (cellular component, GO:0005886)
- PRNP: located in, ISS

respiratory chain complex IV (cellular component, GO:0045277)
- MT-CO3: part of, ISS

respiratory chain complex IV assembly (biological process, GO:0008535)
- MT-CO3: involved in, ISS

copper ion binding (molecular function, GO:0005507)
- PRNP: enables, ISS

cytochrome-c oxidase activity (molecular function, GO:0004129)
- MT-CO3: enables, ISS
